# KCNAB2

Organism: Homo sapiens
Source: Harmonizome dataset Pathway Commons Protein-Protein Interactions
Set type: interacting protein
Association: protein-protein associations from low-throughput or high-throughput protein-protein interaction data
Measurement: association by data aggregation

potassium channel, voltage gated subfamily A regulatory beta subunit 2. Voltage-gated potassium (Kv) channels represent the most complex class of voltage-gated ion channels from both functional and structural standpoints. Their diverse functions include regulating neurotransmitter release, heart rate, insulin secretion, neuronal excitability, epithelial electrolyte transport, smooth muscle contraction, and cell volume. Four sequence-related potassium channel genes - shaker, shaw, shab, and shal - have been identified in Drosophila, and each has been shown to have human homolog(s). This gene encodes a member of the potassium channel, voltage-gated, shaker-related subfamily. This member is one of the beta subunits, which are auxiliary proteins associating with functional Kv-alpha subunits. This member alters functional properties of the KCNA4 gene product. Alternative splicing of this gene results in multiple transcript variants encoding distinct isoforms. [provided by RefSeq, Dec 2010] (NCBI Entrez Gene Database, 8514)

Genes (327):
ACLY, AIMP1, AIMP2, ALYREF, API5, AQR, ARHGEF2, ASF1A, ATXN1, BCLAF1, BUD23, BUD31, CAMK2G, CAPRIN1, CCAR1, CD4, CELF2, CFAP410, CIRBP, CKAP5, CNBP, CNTNAP2, CPSF1, CPSF2, CPSF3,
CPSF6, CPSF7, CSDE1, CSTF1, CSTF2, CSTF3, CWF19L1, DARS1, DAZAP1, DBR1, DDX1, DDX17, DDX21, DDX3X, DDX42, DDX5, DDX55, DDX6, DHX15, DHX8, DHX9, DIS3, EEF1E1, EHHADH, EIF3A,
EIF3B, EIF3C, EIF3D, EIF3E, EIF3F, EIF3G, EIF3H, EIF3I, EIF3K, EIF3L, EIF3M, EIF4B, EIF4G1, EIF4H, ELAVL1, EMG1, EPRS1, ERH, EWSR1, FIP1L1, FUBP1, FUBP3, FUS, FXR1, G3BP1,
G3BP2, GAPDH, GEMIN5, GTF2B, GTF2I, H1-2, H4C6, HADHB, HDLBP, HMGB1, HMGB2, HMGB3, HNRNPA0, HNRNPA1, HNRNPA2B1, HNRNPA3, HNRNPAB, HNRNPD, HNRNPDL, HNRNPF, HNRNPH1, HNRNPH3, HNRNPK, HNRNPL, HNRNPLL,
HNRNPM, HNRNPR, HNRNPU, HNRNPUL1, HSD17B4, HSPA8, HSPA9, IARS1, IK, ILF2, ILF3, KARS1, KCNA1, KCNA2, KCNA4, KCNA5, KCNAB1, KHDRBS1, KHSRP, KIFC1, KPNA2, LARP1, LARP4B, LARS1, LDHA,
LDHB, LIG3, LRPPRC, LSM12, LSM14A, LSM2, LSM3, LSM4, LSM6, LSM7, MAP1S, MAP4, MARK2, MARK3, MARS1, MATR3, MCM3, MPG, MPO, MSH2, MSH3, MSH6, MTDH, MTHFD1, MTHFD1L,
MTREX, NAA38, NEDD4, NEDD4L, NOB1, NONO, NSRP1, NUCLEOLIN, NUDT16, NUDT21, NXF1, PABPC1, PABPC4, PABPN1, PARP1, PCBP1, PCBP2, PHF3, PNO1, POLD1, POLD2, POLD3, POLDIP3, POLG2, PRKCA,
PRKCZ, PRKDC, PRMT1, PRRC2A, PRRC2C, PSPC1, PTBP1, PTBP3, PUF60, PUS7, PUS7L, QARS, RAMAC, RARS1, RASAL3, RAVER1, RBM10, RBM12, RBM14, RBM15, RBM22, RBM26, RBM27, RBM3, RBM39,
RBM4, RBM42, RBMX, RECQL, RFC1, RFC2, RFC3, RFC4, RFC5, RNMT, RPA1, RPA2, RPA3, RPL17, RPL22, RPL23, RPL23A, RPL24, RPL26, RPL27A, RPL31, RPL32, RPL35, RPL36A, RPL37,
RPL38, RPL6, RPS10, RPS11, RPS12, RPS13, RPS14, RPS15A, RPS17, RPS18, RPS2, RPS21, RPS23, RPS24, RPS25, RPS26, RPS27, RPS28, RPS29, RPS3, RPS3A, RPS4X, RPS6, RPS7, RPS8,
RPS9, RPSA, RTCB, RTRAF, SCAF11, SERBP1, SF3B1, SF3B2, SF3B3, SFPQ, SHMT2, SIRT1, SLC39A1, SLC39A2, SLIRP, SMARCAL1, SND1, SNRNP200, SNRPA1, SNRPB2, SNRPD1, SNRPD2, SQSTM1, SREK1, SRP14,
SRP9, SRRT, SRSF1, SRSF11, SRSF2, SRSF3, SRSF5, SRSF6, SRSF7, SSB, SSBP1, STRAP, SUB1, SUPT4H1, SUPT5H, SYMPK, SYNCRIP, TAF15, TARDBP, TFAM, THRAP3, TIA1, TIAL1, TRIM25, TRIM28,
TRMT112, TRMT2A, TRMT6, TRMT61A, TSLIG3A, TSLIG3B, TSN, TUBB, TXN, U2AF1, U2AF2, UBAP2L, UBC, UHRF1, USP10, USP39, XAB2, XRCC1, XRCC5, XRCC6, XRN2, YTHDF2, YTHDF3, ZC3HAV1, ZFP91,
ZNF787, ZRANB2

Link: http://www.ncbi.nlm.nih.gov/gene/8514
